protein homooligomerization
Dictyostelium discoideum, Gene Ontology annotations

The process of creating protein oligomers, compounds composed of a small number, usually between three and ten, of identical component monomers. Oligomers may be formed by the polymerization of a number of monomers or the depolymerization of a large protein polymer.

Identifier: GO:0051260
Synonyms: protein homooligomer assembly; protein homooligomer biosynthesis; protein homooligomer biosynthetic process; protein homooligomer formation
Parent terms: is a protein complex oligomerization
Child terms with annotated genes: protein homotetramerization (1)
Aspect: biological process
Evidence codes: IDA direct assay; IEA electronic annotation

Genes annotated directly (2):
- racE (Rho GTPase): involved in, IDA (part of response to cAMP) PMID:33238110
- DDB_G0279285 (UBX domain-containing protein): involved in, IDA PMID:34631722

Genes annotated directly: involved in, IEA (12):
DDB_G0269022, kctd9, DDB_G0285861, DDB_G0274961, DDB_G0292144, DDB_G0269760, DDB_G0269060, DDB_G0286045, DDB_G0287347, DDB_G0285873, DDB_G0277011, DDB_G0279093

Further genes annotated to more specific terms (1):
- vasP (vasodilator-stimulated phosphoprotein)
